PMC9538974-JCB 202111137 TableS3.xlsx-AD16 EX527 Up Genes GO BP-Unnamed 96
Homo sapiens, Enrichr library Rummagene signatures

Study: PMC9538974
Set type: gene sets mined from supplementary tables of open-access papers
Resource: https://rummagene.com/

Labelled up (20):
- NTNG1 (netrin G1)
- TRIO (trio Rho guanine nucleotide exchange factor)
- CNTNAP1 (contactin associated protein 1)
- NEDD4 (NEDD4 E3 ubiquitin protein ligase)
- LAMB2 (laminin subunit beta 2)
- ALDH1A1 (aldehyde dehydrogenase 1 family member A1)
- FZD7 (frizzled class receptor 7)
- UBASH3B (ubiquitin associated and SH3 domain containing B)
- MAGED2 (MAGE family member D2)
- CADM1 (cell adhesion molecule 1)
- RALBP1 (ralA binding protein 1)
- DENND4C (DENN domain containing 4C)
- DCX (doublecortin)
- FRMD5 (FERM domain containing 5)
- LPIN3 (lipin 3)
- MAST3 (microtubule associated serine/threonine kinase 3)
- NFIB (nuclear factor I B)
- TIPE3 (TNF alpha induced protein 8 like 3)
- PCLO (piccolo presynaptic cytomatrix protein)
- GNAO1 (G protein subunit alpha o1)
